# coloboma

Organism: Xenopus tropicalis
Source: Alliance of Genome Resources disease annotations
Evidence codes: IEA electronic annotation

An eye disease characterized by missing pieces of tissue in structures that form the eye, such as the iris, retina, choroid or optic disc.

Associated genes (13):
- dzip1 (DAZ interacting zinc finger protein 1): implicated via orthology, IEA based on dzip1 (Dre)
- frem1 (FRAS1 related extracellular matrix 1): implicated via orthology, IEA based on FREM1 (Hsa)
- fzd5 (frizzled class receptor 5): implicated via orthology, IEA based on fzd5 (Dre)
- lamb1 (laminin subunit beta 1): implicated via orthology, IEA based on lamb1a (Dre)
- mab21l2 (mab-21-like 2): implicated via orthology, IEA based on MAB21L2 (Hsa), mab21l2 (Dre)
- nf2 (NF2, moesin-ezrin-radixin like (MERLIN) tumor suppressor): implicated via orthology, IEA based on Nf2 (Mmu)
- nhej1 (non-homologous end joining factor 1): implicated via orthology, IEA based on NHEJ1 (Hsa)
- pax2 (paired box 2): implicated via orthology, IEA based on pax2a (Dre)
- ptch2 (patched 2): implicated via orthology, IEA based on ptch2 (Dre)
- sall2 (spalt-like transcription factor 2): implicated via orthology, IEA based on SALL2 (Hsa)
- stra6 (signaling receptor and transporter of retinol STRA6): implicated via orthology, IEA based on STRA6 (Hsa)
- tmem67 (transmembrane protein 67): implicated via orthology, IEA based on TMEM67 (Hsa)
- yap1 (Yes associated protein 1): implicated via orthology, IEA based on yap1 (Dre)

Further genes annotated to more specific terms (14):
acta1, acta2, acta4, actb, actc1, actg1, c7h12orf57, cc2d2a, igbp1, MGC75582, pax6, pigl, rpgrip1l, srd5a3

Identifier: DOID:12270
Synonyms: agenesis of macula; COI; coloboma of eye; coloboma of iris, choroid, and retina; colobomas; congenital ocular coloboma
Parent terms: is a Eye Abnormalities
Child terms with annotated genes: Kahrizi syndrome (1); Baraitser-Winter syndrome (7); corpus callosum agenesis-intellectual disability-coloboma-micrognathia syndrome (1); renal coloboma syndrome (1); uveal coloboma-cleft lip and palate-intellectual disability (1); COACH syndrome (3); Temtamy syndrome (1); syndromic microphthalmia 14 (1); CHIME syndrome (1); coloboma of optic nerve (1)
